hypertropia
Rattus norvegicus, Rat Genome Database disease ontology annotations

Identifier: DOID:9837
Synonyms: Hypertropias
Parent terms: is a strabismus
Evidence codes: ISO sequence orthology

Genes annotated directly (2):
- Armc9 (armadillo repeat containing 9): ISO from ClinVar PMID:25741868
- Chd7 (chromodomain helicase DNA binding protein 7): ISO from ClinVar PMID:16400610
